# Biliary hypoplasia

Organism: Homo sapiens
Source: Enrichr library Rare Diseases GeneRIF ARCHS4 Predictions
Set type: genes associated with a disease
Resource: https://www.ncbi.nlm.nih.gov/gene/about-generif

Genes (200):
ABCC1, ABCD1, ACTN1, ACTN4, ADAM9, AKT1, ANKRD52, ANO6, ANXA11, ANXA4, APH1A, APLP2, ARCN1, ARHGEF11, ATP13A3, ATP8B1, B4GALT5, BCL3, BCL9L, BLTP2, CALR, CANT1, CAPN1, CAPN2, CAPNS1,
CAST, CDC42BPB, CDC50B, CDKN2B, CEMIP2, CERS2, CHMP4B, CHPF2, CLDN23, CNOT12, COPG1, CPD, CTDSP2, CTNNA1, CTNND1, CTSD, CTSZ, CYFIP1, DNM2, ECE1, EHD1, EHD4, EIF4G1, ELF4, ERF,
ERGIC1, EZR, FAM120A, FBRS, FLII, FLNA, FLNB, FLVCR2, FNDC3B, FOSL2, FURIN, GAA, GAK, GANAB, GNB2, GNG12, GNS, GPR107, GRINA, GRN, HDLBP, HELZ2, HEXB, HMGXB3, ICAM1,
IER3, IGF2R, IL13RA1, INF2, INPPL1, ISY1-RAB43, ITGB1, ITPR3, KDM5C, KHNYN, LAMC1, LAMP1, LASP1, LMNA, LRP10, LRP5, LRRC59, MAN2B1, MAPKAPK2, MGAT1, MGAT4B, MLEC, MMP14, MOGS, MVP,
MYH9, MYO1B, MYO1C, MYO1D, MYO1E, MYO9B, MYOF, NAGLU, NDST1, NECTIN2, NFE2L2, NFKB2, NIBAN2, NOTCH2, NUCB1, OGFR, OS9, OSBP, P4HB, PACSIN2, PARP4, PCNX3, PDCD6IP, PDIA3, PFKFB3,
PGAP6, PHRF1, PI4K2B, PICALM, PIEZO1, PLCB3, PLXNB2, PPARD, PTPN1, PTPRK, PVR, RAB20, RAB35, RAD23B, RELB, RNF19B, RPN1, RRBP1, S100A11, SBNO2, SDC4, SDF4, SEC16A, SEC61A1, SEPTIN9,
SERINC2, SGMS2, SLC38A10, SLC39A7, SMURF1, SNX33, SNX9, SP1, SPHK1, SPINT1, SPSB1, SQOR, SQSTM1, SRC, SRXN1, ST14, STEAP3, SUPT6H, SURF4, SUSD6, SZRD1, TAOK2, TBC1D2B, TEP1, TGOLN2,
TICAM1, TJP2, TLN1, TM9SF3, TMBIM1, TMEM127, TMEM131, TMEM51, TMEM63B, TNIP1, TNS3, TPM4, TRAPPC10, TRIM25, TRIP10, TRIP12, TWF1, UBE2Z, UNC93B1, UPF1, VASP, WDR1, WDR81, ZC3H12A, ZDHHC5
